GO term: tangential migration from the subventricular zone to the olfactory bulb
Species: Gallus gallus
Database: Gene Ontology annotations
Description: The migration of cells in the telencephalon from the subventricular zone to the olfactory bulb in which cells move orthogonally to the direction of radial migration and do not use radial glial cell processes as substrates for migration.
Identifier: GO:0022028
Synonyms: rostral migratory stream migration
Parent terms: is a telencephalon cell migration; part of olfactory bulb development
Child terms with annotated genes: postnatal olfactory bulb interneuron migration (2)
Aspect: biological process
Evidence codes: IEA electronic annotation

Genes annotated directly (1):
- LRRK2 (leucine rich repeat kinase 2): involved in, IEA

Further genes annotated to more specific terms (2):
- SLIT2 (slit guidance ligand 2)
- ROBO1 (roundabout guidance receptor 1)
